Organism: Homo sapiens
Source: DGIdb

Targets (4):
- APOBEC3A (apolipoprotein B mRNA editing enzyme catalytic subunit 3A): DTC
- APOBEC3G (apolipoprotein B mRNA editing enzyme catalytic subunit 3G): DTC
- EHMT2 (euchromatic histone lysine methyltransferase 2): DTC
- POLB (DNA polymerase beta): DTC

Compound: GLAUCINE METHIODIDE
